# retinal ganglion cell axon guidance

Organism: Homo sapiens
Source: miEAA, miRPathDB GO Biological process mature

microRNAs (2):
hsa-miR-22-3p, hsa-miR-206
